GUANIDINE HYDROCHLORIDE
Homo sapiens, DGIdb

Targets (41):
- KCNQ5 (potassium voltage-gated channel subfamily Q member 5): blocker; ChEMBL
- KCNA6 (potassium voltage-gated channel subfamily A member 6): blocker; ChEMBL
- KCNG4 (potassium voltage-gated channel modifier subfamily G member 4): blocker; ChEMBL
- KCNA2 (potassium voltage-gated channel subfamily A member 2): blocker; ChEMBL
- KCNC1 (potassium voltage-gated channel subfamily C member 1): blocker; ChEMBL
- KCNC3 (potassium voltage-gated channel subfamily C member 3): blocker; ChEMBL
- KCNH5 (potassium voltage-gated channel subfamily H member 5): blocker; ChEMBL
- KCNC4 (potassium voltage-gated channel subfamily C member 4): blocker; ChEMBL
- KCNG3 (potassium voltage-gated channel modifier subfamily G member 3): blocker; ChEMBL
- KCNA7 (potassium voltage-gated channel subfamily A member 7): blocker; ChEMBL
- KCNH4 (potassium voltage-gated channel subfamily H member 4): blocker; ChEMBL
- KCNQ2 (potassium voltage-gated channel subfamily Q member 2): blocker; ChEMBL
- KCNV2 (potassium voltage-gated channel modifier subfamily V member 2): blocker; ChEMBL
- KCNG1 (potassium voltage-gated channel modifier subfamily G member 1): blocker; ChEMBL
- KCNQ4 (potassium voltage-gated channel subfamily Q member 4): blocker; ChEMBL
- KCNQ3 (potassium voltage-gated channel subfamily Q member 3): blocker; ChEMBL
- KCND3 (potassium voltage-gated channel subfamily D member 3): blocker; ChEMBL
- KCNF1 (potassium voltage-gated channel modifier subfamily F member 1): blocker; ChEMBL
- KCNA4 (potassium voltage-gated channel subfamily A member 4): blocker; ChEMBL
- KCNA1 (potassium voltage-gated channel subfamily A member 1): blocker; ChEMBL
- KCNA3 (potassium voltage-gated channel subfamily A member 3): blocker; ChEMBL
- KCND1 (potassium voltage-gated channel subfamily D member 1): blocker; ChEMBL
- KCNS2 (potassium voltage-gated channel modifier subfamily S member 2): blocker; ChEMBL
- KCNV1 (potassium voltage-gated channel modifier subfamily V member 1): blocker; ChEMBL
- KCNH8 (potassium voltage-gated channel subfamily H member 8): blocker; ChEMBL
- KCNA5 (potassium voltage-gated channel subfamily A member 5): blocker; ChEMBL
- KCNC2 (potassium voltage-gated channel subfamily C member 2): blocker; ChEMBL
- KCNH1 (potassium voltage-gated channel subfamily H member 1): blocker; ChEMBL
- ADRA2A (adrenoceptor alpha 2A): TTD
- KCNG2 (potassium voltage-gated channel modifier subfamily G member 2): blocker; ChEMBL
- KCNH2 (potassium voltage-gated channel subfamily H member 2): blocker; ChEMBL
- KCNA10 (potassium voltage-gated channel subfamily A member 10): blocker; ChEMBL
- KCNQ1 (potassium voltage-gated channel subfamily Q member 1): blocker; ChEMBL
- KCNH7 (potassium voltage-gated channel subfamily H member 7): blocker; ChEMBL
- KCNS3 (potassium voltage-gated channel modifier subfamily S member 3): blocker; ChEMBL
- KCNB1 (potassium voltage-gated channel subfamily B member 1): blocker; ChEMBL
- KCND2 (potassium voltage-gated channel subfamily D member 2): blocker; ChEMBL
- KCNB2 (potassium voltage-gated channel subfamily B member 2): blocker; ChEMBL
- KCNH3 (potassium voltage-gated channel subfamily H member 3): blocker; ChEMBL
- KCNS1 (potassium voltage-gated channel modifier subfamily S member 1): blocker; ChEMBL
- KCNH6 (potassium voltage-gated channel subfamily H member 6): blocker; ChEMBL
